Gene list: Protein Localization to Membrane (GO:0072657)
Species: Homo sapiens
Database: Enrichr library GO Biological Process 2026
Set type: genes annotated to a Gene Ontology biological process
Resource: http://www.geneontology.org/

Genes (199):
ABCA12 ABHD17A ACTN2 AGRN ANK1 ANK2 ANK3 ANO1 AP3D1 AP4M1 ARF6 ARL3 ARL5A ARL5B ARL5C ATP1B1 ATP1B3 BSG C2CD5 CACNB2 CACNB3 CAPN3 CAV1 CAV3 CD53
CD81 CDH1 CPE CRB3 CYP46A1 DENND4C DLG1 DLG2 DLG3 DPP10 DPP6 DUOXA1 DUOXA2 DVL1 EFR3A EFR3B EHD1 EHD2 EHD3 EHD4 EMP2 EPB41L3 EPHA2 EZR F11R
FCHO2 FERMT2 FGF13 FLNA FLOT1 FLOT2 FYB1 FYB2 GAK GAS6 GPR158 GPR179 HGS HPS6 HSP90B1 HYCC1 HYCC2 IKBKB INPP5K ITGA4 ITGAL ITGB1BP1 ITGB2 ITGB7 JUP
KCNB1 KCNB2 KCNIP3 KCNIP4 LAMTOR1 LRP6 LRRC4 LRRC7 MADCAM1 MAGI2 MAP7 MRAP MRAP2 MYO5A NHERF1 NHERF2 NHERF4 NKD2 NLGN1 NLGN2 NMT1 NMT2 NRXN1 NRXN2 NUP155
NUP54 P2RY1 PACS1 PACS2 PACSIN1 PALS1 PDZK1 PEX16 PEX19 PEX3 PEX5 PICK1 PIGR PIGW PIP5K1A PKP2 PKP3 PLEKHF1 PPIL2 PRAM1 PRKAA1 PRKCI PRKCZ PRPH2 PTCH1
PTN RAB10 RAB11A RAB11FIP3 RAB13 RAB29 RAB32 RAB34 RAB38 RAB41 RAB6A RAB6B RAB6C RAB6D RAB8A RAB8B RABEP1 RAMP1 RAMP2 RAMP3 RAP1A RDX RELN RFTN1 ROCK1
ROCK2 RRAGA RRAGC S100A10 SCN3B SCP2 SCRIB SESN2 SH3GLB1 SH3PXD2B SHANK3 SLMAP SMURF1 SPTBN1 SPTBN4 STXBP1 TESC THY1 TM9SF1 TM9SF2 TM9SF3 TM9SF4 TMED2 TMEM147 TMEM150A
TMEM88 TNF TNFRSF1A TRARG1 TSPAN14 TSPAN15 TSPAN33 TSPAN5 TTC7A TTC7B WDR19 WDR24 WDR59 WDR72 WNK3 ZDHHC15 ZDHHC2 ZDHHC22 ZDHHC23 ZDHHC3 ZDHHC4 ZDHHC5 ZDHHC7 ZFYVE27
